IKZF4 (IKAROS family zinc finger 4)
Homo sapiens, ChEA3 tissue library, urinary

Content: genes co-expressed with the factor in samples of this tissue

Co-expressed genes (300):
MEIS2, NOVA1, TNRC6C, NR2F2, RNF44, GPR173, DTX3, GDNF, NPAS4, PIANP, HOXC6, ARID1A, SSBP3, HOXD10, HOXA2, JUND, HOXD4, PURG, ATXN7L2, RSPO1, RTL5, HOXC5, DLG4, SMARCD3, HOXC10,
SYNGAP1, ZNF827, RP11-834C11.12, ZNF423, TNRC6A, DNMT3A, GKAP1, TCF7L1, NPR2, KDM6B, TCF7L2, PLEKHG2, HOXD9, PLEKHG4B, ATAT1, HOXB5, ADAMTS10, HOXC4, HOXA5, CNTFR, ARK2C, PABPN1, PRRT2, MT-ND6, EYA1,
NR2F1, FBN3, RP11-129O7.2, IL11RA, ARGLU1, AC009336.19, ZNF362, FAM193B, SCX, DPP6, RBM25, HDAC5, PCDH15, RARA, FBXO33, BCL7A, MEX3A, ATP1B2, REM2, SBK1, ARID4A, AUTS2, LCMT2, BMPER, RTF1,
CHRNA7, SAMD14, GABBR1, FBLN7, ZNF821, MESTP3, HOXA3, TMEM35A, C1QTNF3, CUX1, PCDH17, USP42, B4GALNT4, PRPF40B, COL9A1, CYP2D7, GLI1, NTRK1, NUTF2P6, MBD6, SLC35G5, CBFA2T3, SRF, SF1, RP11-814E24.1,
RP11-517P14.7, ZNF414, DENND5B, NAB2, RSBN1L, TMEM178A, KRT26, MEIS1, PAX2, AGER, EVL, BRD4, BTBD19, TRIM3, PTMAP1, UBALD1, TUBB8P6, YTHDC1, CPAMD8, PDCD7, C20orf96, TSHZ1, AC004019.10, HOXC8, NRF1,
ELFN1, NPM1P43, HNRNPA3P2, PKDCC, PTMS, ATN1, TTC28, RNF214, ZSCAN1, SIDT2, ADGRL1, LUC7L3, ST6GALNAC4P1, ST8SIA2, KAT6B, REC8, HNRNPA1P43, RPSAP11, COL26A1, HOXB6, FAM120C, IL5RA, SLTM, BOC, JUN,
EEF1A1P15, DMRTC1B, RBBP6, CLIP3, RP11-440K22.1, HOXC9, HMGN2P22, SEPTIN6, RP11-631M6.2, CACNG2, TGIF2, RFX1, AC138517.6, ARHGAP33, FOXC2, RPS8P3, EIF4A1P6, HNRNPA3P16, MAP2K7, TSPOAP1, RP11-54I5.1, MDK, AC073065.3, RPL9P2, TARM1,
RPS4XP21, HNRNPA1P18, NLGN3, PA2G4P2, PCBP4, EEF1A1P12, BRSK1, RSF1, ASS1P2, ACIN1, RP11-407N8.4, UNCX, C1QTNF4, RANP4, GRIK5, RP11-759L5.2, PTMAP2, SCN2B, ANP32BP3, POTEJ, RPL7AP60, NPM1P49, GSTT2B, BORCS8, RP11-231C14.4,
PTPRD, SMO, TOP1, XPOTP1, HMGB1P12, EEF1A1P27, PABPC1P10, ZNF618, RBMXP4, CTC-448F2.3, HSP90AB7P, NFE2L3P1, RP3-417G15.1, EBF1, SLC26A10P, RP11-482L11.1, DHX9P1, DYRK1B, CTB-95D12.1, CTC-398G3.2, KLHDC8A, SRRM4, LRCH4, CDH20, RANP3,
ACTG1P17, PTPN2P2, AC006116.22, HNRNPA3P1, CTA-714B7.4, MRPS21P7, HNRNPH1P3, RP3-406A7.1, RP11-166J22.1, RP11-388B24.4, TUBB8, CACHD1, H3-5, IP6K2, AIMP1P1, H4C12, MSL1, NPIPA3, FCN1, LRTM2, BCL9, FGF17, NUCKS1P1, RP11-214N15.5, RP11-386M24.4,
AL138479.3, ANP32AP1, ARL2BPP2, CSNK1A1L, RPL4P3, RP11-164H5.1, CTC-512J14.7, UPF2, RP11-343B5.1, RPL4P4, RP11-296A18.5, SNRPCP8, KDM2B, MFAP2, PTMAP8, RP1-146I3.1, RP11-32B5.1, CD19, SEPTIN7P8, CBX3P4, PIPSL, KCNAB3, PLA2G4B, EIF5P1, LST1,
UBE2R2, HSP90AB6P, ITGA8, AC009413.2, RP4-791C19.1, HOXB8, RABL2A, CTD-2179L22.1, RP11-446E9.1, AL596220.1, TRIM45, RP11-722G7.1, YWHAEP5, PCDHGC3, DRC5, RP11-23F23.3, EEF1A1P7, HNRNPA3P15, AC005795.1, POTEKP, MAGED4B, RP4-775C13.1, RP3-393P12.1, NFATC4, RP11-305L7.5
